response to gamma radiation
Homo sapiens, Gene Ontology annotations

Any process that results in a change in state or activity of a cell or an organism (in terms of movement, secretion, enzyme production, gene expression, etc.) as a result of a gamma radiation stimulus. Gamma radiation is a form of electromagnetic radiation (EMR) or light emission of a specific frequency produced from sub-atomic particle interaction, such as electron-positron annihilation and radioactive decay. Gamma rays are generally characterized as EMR having the highest frequency and energy, and also the shortest wavelength, within the electromagnetic radiation spectrum.

Identifier: GO:0010332
Parent terms: is a response to ionizing radiation
Child terms with annotated genes: cellular response to gamma radiation (21)
Aspect: biological process
Evidence codes: IDA direct assay; IEA electronic annotation; IMP mutant phenotype; ISS sequence or structural similarity

Genes annotated directly (6):
- DCUN1D3 (defective in cullin neddylation 1 domain containing 3): involved in, IDA PMID:18823379
- FANCD2 (FA complementation group D2): involved in, IDA PMID:12874027
- LIG4 (DNA ligase 4): involved in, ISS
- MEN1 (menin 1): involved in, IDA PMID:12874027
- PRKAA1 (protein kinase AMP-activated catalytic subunit alpha 1): involved in, ISS; IEA
- TP53 (tumor protein p53): involved in, IMP PMID:7958916

Genes annotated directly: involved in, IEA (10):
CBL, CCL7, CXCL10, GATA3, PARP1, POLB, PTPRC, SMAD3, TGFB1, TOP1

Further genes annotated to more specific terms (20):
ATM ATR CRYAB CYBA EGR1 ELK1 HRAS HSF1 KDM1A MAP3K20 MDM2 MIR21 RAD51 RPL26 TMEM109 TSPYL5 WRN XRCC5 XRCC6 YAP1
